hsa-miR-3140-5p
Homo sapiens, Harmonizome dataset TargetScan Predicted Nonconserved microRNA Targets

Link: http://www.targetscan.org/cgi-bin/targetscan/vert_70/targetscan.cgi?mirg=hsa-miR-3140-5p
Set type: microRNA
Association: target gene-microRNA associations predicted using nonconserved miRNA seed sequences
Measurement: association by computational motif search

Genes (444):
AP4S1, ETAA1, ZNF280B, SLK, EEIG2, CEP72, TLCD4, DUSP2, ZSWIM2, PAH, TRIM23, HSD11B1, DTWD2, ASB5, FEZF2, PPBP, GFM2, CRIPAK, NLRP3, ATP13A3, DENND1B, FPR2, FAM151B, KCNMB2, INTS6,
MIMS1, ENTR1, MYCBP, PAK5, PSG3, PRLR, SP140, COL11A1, TSPY1, TSPY2, HS3ST1, TSPY4, TSPY3, PLEKHF2, NEIL2, COG6, LNX2, RSRC2, MYL1, DIDO1, C22orf23, ZNF223, GXYLT1, TPD52L3, JPH2,
KLHL32, PKDREJ, C1orf198, AMBN, ANKRD46, RABAC1, JAK1, ERCC6L2, PRIMPOL, MYOC, CMC1, TLL1, ZNF706, EIF3L, HOXB2, OGA, NRBP1, SP100, BLOC1S2, CLCC1, PIGO, RAD1, QSOX1, LGR4, BSG,
GLCCI1, SSPN, ZFP90, SH2B3, C18orf32, LSAMP, HERC1, C1orf74, KDM4C, RAD17, ZNF500, CCDC82, ZNF568, TRNP1, CDCA8, EPB41L5, MIR646HG, NGLY1, G3BP2, SPIN4, FYB1, VDAC1, AKAIN1, ARHGEF2, BBS4,
VIP, TNFSF15, ZNF136, VPS13D, C3orf18, TMOD2, DNPEP, RBM43, SRSF8, CRISP1, RPL17-C18orf32, TTC19, MRPL35, GPR160, PELI1, RWDD4, DIPK2A, MIA3, PTPRD, FYTTD1, GPR84, STK31, NDFIP1, ZDHHC21, SCN4A,
SVIL, ABLIM3, HEMGN, COL8A2, SUV39H2, BOLA1, TOX3, IL15RA, B3GNT2, HRH2, SUMF2, HMG20A, EPM2A, GINS2, QRICH2, LAGE3, CDH5, SPAG17, COL19A1, TMEM231, SLC26A7, GABARAP, ZNF655, EFEMP1, ZNF326,
MBNL3, TRAF5, RANBP17, ZNF880, MACROH2A2, NICN1, PTCD2, PTGFR, ST6GALNAC3, POU4F2, ILF3, CEP63, DTHD1, ALAD, PSMD8, LYRM7, SLC6A17, TDP2, PANX1, SPICE1, PPM1A, SANBR, SEMA3C, DSG3, OAZ3,
CCZ1B, LRIF1, DYNC2H1, CLCF1, ZNF106, MTCH2, DCAF12L2, CCZ1, PRKCI, MAMDC2, PEX13, NRL, DMC1, EVI5, SENP7, ABCG2, CRTAC1, LYRM2, GOLGA4, THRB, CHP2, SACK1A, SESN1, GMFB, USP48,
TMEM253, ZDHHC23, CHRM2, GUF1, ADAM22, MSN, DAGLB, ZNF677, SNX24, KLB, LANCL1, NAP1L1, TXNDC17, DARS1, MDFIC, ST13, CR2, ACTBL2, LARP4, ADAMDEC1, SBF2, SLC6A14, HORMAD2, RAG2, RNFT2,
CMTM4, SGMS2, PGCKA1, STAG3L4, RAB11FIP1, OMA1, SLC25A32, IFT38, TPGS2, MSL2, RAG1, FAM81A, GABARAPL1, BCLAF1, C1orf52, UBASH3B, UTP15, RNF115, RFX7, GSTCD, AGPAT4, MITF, IFNAR1, MRE11, PDLIM5,
MTERF2, YIPF6, DNAJC27, PEDS1, AMMECR1, ARHGEF33, TNF, PPP1CB, MRPL16, TBC1D9, SCAMP1, ZNF440, MARS2, SCN4B, ZNF528, PI3, CDC42SE1, SPDYE5, ZNF483, ZMAT2, GMEB1, DGKE, NUSAP1, C6orf62, C1orf141,
FAM114A2, MLPH, POU2AF2, SLC33A1, BAALC, PI15, AKAP5, OR51E2, CERT1, GLS, ZNF432, AMZ1, NEMP1, ADPGK, ADI1, HNF1A, GBP2, CRCP, KIF26A, EEF1AKMT2, SLC13A2, KLHL6, AHR, GALNT12, UGDH,
EIF1AD, PTPN12, MBTD1, FABP3, ALDH3B1, BMP2K, KIF12, TAFA1, SPESP1, PLA2G2D, ZFP30, YAF2, EFCAB14, CMPK1, KCNJ11, GFM1, EHF, ESRP1, DYNC1LI1, EIF2S3, ZNF407, ACTRT3, ZDHHC15, NANP, C21orf91,
UBE2V2, LZTFL1, GFER, CDH26, ASB11, DRAM1, TPMT, C8orf34, CA5B, ZNF410, NFE2L3, UNC80, MREG, PLTP, ITCH, ERLIN2, SLC25A30, GBP4, ZKSCAN5, ZFP62, KCTD10, BLID, SLC25A33, ERMAP, WDR49,
RHOT1, SASH3, PROSER2, CNOT7, RPL22, HECTD2, ZNF132, PLEKHA7, CILK1, ADH1B, SERP1, MED8, CPPED1, KMT5B, ZNF263, ELK4, PARP11, CYP11B1, ENTREP1, SCN2B, ARL6IP6, MAP7D2, CASP7, REP15, EPGN,
NDP, GPR158, CDC42BPA, TNFAIP8, FIBIN, SLC44A1, TRAPPC3, LRCH1, ATP7B, C6orf58, CX3CL1, PAQR9, NOC3L, ERMP1, RWDD1, FRYL, ATP6V1A, ASTN2, LRRC3, PLEKHB2, FAM216B, SLC14A2, SUMF1, SLC35E1, PABPC4L,
SUMO4, RABL3, STN1, C9orf57, USP22, TECRL, PRKAG2, CIMAP3, NEFL, GRK2, NUP50, PRAMEF15, APOO, VN1R1, DCUN1D1, LETM1, GPX5, ABI1, RHOBTB2, C20orf203, CSGALNACT2, NHLRC3, PRAMEF4, AGTR2, SMC2,
SOD2, PRAMEF9, SRSF3, GTPBP1, DDX17, ADH6, PRAMEF11, UHRF1, PODNL1, FILIP1, ZNF69, ODF2L, DBR1, TOX, MKNK1, PIGX, BCKDHA, FRMD4B, ABTB1
